Disease: autosomal recessive intellectual developmental disorder 7
Species: Rattus norvegicus
Database: Rat Genome Database disease ontology annotations
Description: An autosomal recessive intellectual developmental disorder that has material basis in homozygous mutation in the TUSC3 gene on chromosome 8p22.
Identifier: DOID:0081183
Synonyms: intellectual developmental disorder 22; INTELLECTUAL DISABILITY, AUTOSOMAL RECESSIVE 7; mental retardation, autosomal recessive 22; mental retardation, autosomal recessive 7; MRT22; MRT7
Parent terms: is a autosomal recessive intellectual developmental disorder
Evidence codes: ISO sequence orthology

Genes annotated directly (1):
- Tusc3 (tumor suppressor candidate 3): ISO from CTD; ISO from OMIM; ISO from ClinVar PMID:18414213
